Organism: Homo sapiens
Source: ChEA3, ENCODE ChIP-seq library
Content: genes bound by the factor in one ENCODE ChIP-seq experiment

Putative targets (1410):
AAAS, AARS2, AARSD1, ABCA17P, ABHD10, ABRAXAS2, ABT1, ACAA2, ACBD5, ACCS, ACOT8, ACOX1, ACOX3, ACSL3, ACTL6A, ACTR6, ADAR, ADAT2, ADCK1, ADPRS, AEBP2, AEN, AFF4, AFG3L1P, AGBL2,
AGGF1, AGPS, AIMP2, AKAP13, AKAP9, AKR1C2, ALDH4A1, ALDOA, ALG1, ALG10B, ALG11, ALG8, ALKBH1, ALKBH3, AMACR, AMDHD2, AMZ2P1, ANAPC16, ANAPC2, ANGPTL4, ANKFY1, ANKMY2, ANKRD13C, ANKRD13C-DT, ANKS3,
ANP32E, AP1AR, AP3B1, APC, API5, APIP, APLP2, APOBEC3C, APOOL, APRT, APTX, ARB2A, AREL1, ARF3, ARHGEF2, ARL4C, ARL5B, ARL8B, ARMC1, ARPC1A, ARSK, ARV1, ASAH2B, ASB1, ASB6,
ASF1A, ASNSD1, ASXL2, ATAD1, ATAD2, ATAD2B, ATAD5, ATF6, ATG14, ATG16L1, ATG4B, ATG4C, ATG4D, ATL3, ATP1B3, ATP5F1B, ATP5F1C, ATP5IF1, ATP5ME, ATP5MG, ATP6V0D1, ATP6V1B2, ATP6V1C1, ATP6V1H, ATPAF2,
ATXN7L3B, B2M, B4GALT4, B9D1, B9D2, BAG4, BAIAP2, BAMBI, BANF1, BASP1, BAX, BBS1, BBS10, BBS5, BBX, BCAP29, BCL2L11, BDNF-AS, BFAR, BIRC5, BLCAP, BLOC1S6, BMS1P4, BOLA1, BOLA3,
BORCS5, BRCA1, BRIX1, BRK1, BRPF1, BTG2, C1RL, C2CD4A, CAGE1, CALB1, CALM1, CALM2, CALR, CAMK2D, CAMTA2, CAPRIN1, CASP8, CBX4, CCAR1, CCAR2, CCDC107, CCDC134, CCDC43, CCDC80, CCDC86,
CCN2, CCNB1, CCS, CCT6B, CD46, CDC73, CDCA7, CDCA7L, CDH22, CDK1, CDK10, CDK11A, CDK11B, CDK12, CDK2AP2, CDK5RAP1, CDKAL1, CDKL3, CEBPA, CEBPZ, CENPH, CENPL, CENPO, CEP44, CEP55,
CEP63, CES2, CHCHD1, CHCHD10, CHCHD2, CHMP2B, CHSY1, CHUK, CIAO2B, CIAO3, CIRBP, CITED2, CIZ1, CKAP5, CKLF, CKLF-CMTM1, CLCN7, CLDN1, CLNS1A, CLSPN, CLTA, CNOT3, CNTLN, CNTNAP5, COA3,
COA4, COA5, COASY, COG1, COG8, COIL, COMMD1, COMMD2, COMMD9, COPE, COPG1, COPS2, COPS4, COPS6, COPS7B, COPS9, COQ10A, COQ4, COX10, COX16, COX17, COX18, COX7B, COX7C, COXFA4,
CPD, CPEB4, CPSF2, CRADD, CRBN, CREBL2, CRELD1, CSDE1, CSNK1A1, CSNK1G1, CSNK2A1, CTDSPL2, CTNNB1, CTR9, CTU1, CUL2, CWC25, CWF19L1, CYCS, CYRIB, DAGLB, DAPK3, DARS2, DCAF10, DCAF12,
DCAF15, DCAF16, DCLRE1C, DCP1A, DCP1B, DCP2, DCXR, DDX17, DDX18, DDX19A, DDX21, DDX39A, DDX46, DDX47, DENND10, DENND10P1, DET1, DGUOK, DHODH, DHTKD1, DHX36, DHX57, DHX8, DICER1-AS1, DIS3L2,
DISP1, DISP2, DLX1, DMAC2L, DMAP1, DNAJA2, DNAJA3, DNAJB9, DNMT3A, DOLPP1, DPH3, DPM1, DRAM1, DRD3, DRG1, DRG2, DSCC1, DTWD1, DUS2, DYNC1LI1, DYNC2I2, DYNLT2, DYNLT2B, DYRK1B, DYRK3,
E4F1, EAF1, EARS2, ECD, ECH1, EDF1, EEPD1, EFCAB7, EFNB1, EGLN3, EHD1, EIF1AD, EIF2A, EIF2B2, EIF2B3, EIF2D, EIF2S2, EIF3A, EIF3E, EIF3G, EIF3H, EIF3L, EIF4A2, EIF4E2, EIF4EBP2,
EIF4G3, EIF5A, EIF5B, EIF6, EIPR1, ELAC1, ELP3, ELP4, EMC2, EMC3, EMG1, ENO4, ENY2, EP400, EP400P1, EPHA2, EPS8, ERAL1, ERBB2, ERCC3, ERCC5, ERCC6L, EREG, ERF, ERI2,
ERLIN2, ERMP1, ESF1, ESPL1, ETFA, EXD2, EXD3, EXOC4, EXOC7, EXOC8, EXOSC3, EXOSC6, EZR, FADD, FAHD2A, FAM114A2, FAM13A, FAM13B, FAM151B, FAM204A, FAM234B, FAM32A, FAM43A, FAM86C1P, FANCD2,
FANCG, FARSA, FASN, FASTKD4, FAU, FBF1, FBXO28, FBXO31, FBXO36, FBXO46, FBXW2, FBXW8, FBXW9, FCF1, FDFT1, FDPS, FIGN, FKBP1A, FKBP1A-SDCBP2, FKTN, FLAD1, FOS, FOXN4, FRG1, FRS2,
FSTL5, FUBP1, FYRD1, G2E3, G6PC3, GABRE, GAD2, GALNT4, GANAB, GARS1, GATAD1, GATB, GCLM, GCNT2, GDF6, GEMIN5, GEMIN8P4, GET3, GET4, GFER, GFM2, GGA1, GGA2, GINS4, GIT2,
GLMN, GLOD4, GLRX3, GLT8D1, GLYCTK, GNAI3, GNPTG, GOLGA4, GOLGA7B, GORAB, GOSR1, GOSR2, GPAM, GPATCH3, GPATCH4, GPC6, GPHRB, GPN3, GPRASP3, GRIPAP1, GRPEL1, GRPEL2, GSTCD, GTF2B, GTF2H1,
GTF2H5, GTPBP10, GTPBP8, H1-10, H1-10-AS1, H2AC11, H2AC12, H2AJ, H2AX, H2BC13, H3C3, HAP1, HARS1, HARS2, HAT1, HAUS2, HAVCR1, HAX1, HEATR1, HEATR5A, HELB, HEXD, HIF1AN, HINT2, HM13,
HMG20A, HMGXB3, HMOX1, HNF1B, HNRNPA1L2, HNRNPH2, HNRNPM, HNRNPU, HPCAL4, HSBP1, HSD17B11, HSF2BP, HSP90B1, HSPA4L, HSPBAP1, HUS1, IARS1, IDE, IDH3B, IDI1, IER2, IFNAR1, IFT38, IFT56, IGHMBP2,
IK, IKZF5, IL18, IMPDH2, INCENP, ING3, INO80B, INO80B-WBP1, INPP5K, INSL4, INTS1, INTS12, INTS5, INTS9, IPO9, IQGAP1, IRAK2, IRF1, IRF9, IRS2, ISG20, ITGB3BP, ITPR1, JPX, JUN,
KANSL3, KAT2A, KAT5, KBTBD4, KCNC2, KCNQ1OT1, KDM2A, KDM5B, KDM5C, KHDRBS1, KIAA0319L, KIAA0825, KIF11, KIF15, KIF20A, KIF9, KITLG, KLHDC1, KLHDC4, KLHL18, KLHL27, KLHL28, KPNA3, KRCC1, KRR1,
KRT10, L3MBTL2, LEKR1, LEO1, LGR4, LHFPL5, LIAS, LIN37, LIN52, LIN7C, LINC00313, LMTK2, LOH12CR2, LONP1, LONP2, LRBA, LRCH3, LRCH4, LRIG3, LRRC57, LRRC58, LRRFIP2, LSM10, LUC7L3, LUZP1,
LYPLAL1, LYSMD1, MADD, MAGOH, MAGOHB, MAP1B, MAP1LC3B, MAP2K3, MAP4, MARS2, MATCAP2, MBTPS2, MCEE, MCFD2, MCM2, MDH2, MDM4, MED1, MED10, MED18, MED21, MED23, MED25, MED31, MED4,
MEF2A, MELK, MEST, METAP2, METTL18, METTL2A, METTL2B, METTL5, METTL6, MFSD1, MGAT2, MGST3, MICOS10, MIF, MIR1539, MIR212, MIR2277, MIR3124, MIR320A, MIR3652, MIR3655, MIR4515, MIR4521, MIR4638, MIR4754,
MIS18BP1, MLF2, MLX, MNAT1, MOGS, MON2, MORC3, MORN2, MOSPD3, MPHOSPH10, MPHOSPH6, MPI, MRM2, MRM3, MRPL10, MRPL11, MRPL19, MRPL21, MRPL22, MRPL3, MRPL32, MRPL38, MRPL39, MRPL44, MRPL45,
MRPL46, MRPL47, MRPL55, MRPL9, MRPS11, MRPS14, MRPS15, MRPS16, MRPS18C, MRPS2, MRPS21, MRPS27, MRPS30, MRPS31, MRPS34, MRPS35, MRPS9, MRTO4, MTFR2, MTMR10, MTMR2, MTMR9, MTR, MXI1, MYBBP1A,
MYH9, MYLIP, MYOF, MYSM1, NAA16, NAA20, NAA38, NAF1, NAGLU, NAGPA, NANP, NARS2, NCAPH2, NCOA4, NCOA5, NCSTN, NDUFA1, NDUFA13, NDUFA2, NDUFA7, NDUFA9, NDUFAF1, NDUFAF4, NDUFB10, NDUFB7,
NDUFB8, NDUFB9, NDUFS3, NDUFS4, NDUFS6, NECAP1, NECAP2, NEK9, NEMF, NENF, NEURL2, NFE2L2, NFYB, NGDN, NIF3L1, NIP7, NIPA2, NKAP, NKAPP1, NLRX1, NME1-NME2, NMRAL2P, NOC3L, NOC4L, NOD1,
NOL11, NOL8, NOL9, NOM1, NOP10, NOP56, NOTCH2NLA, NR0B1, NR1D1, NR1H2, NRP2, NSG2, NSL1, NSMCE1, NSMCE2, NSUN5, NUDCD3, NUDT1, NUDT5, NUF2, NUMA1, NUP133, NUP214, NUP88, NVL,
NXF1, NXPH1, OAT, OAZ1, OBI1, OGT, OIP5-AS1, OPA1, ORC3, ORC5, ORMDL3, OVCA2, OXA1L, P4HTM, PAF1, PAIP2, PAN2, PAPOLG, PARP1, PCCB, PCDH9, PCID2, PCIF1, PCYOX1, PDCD11,
PDCD7, PDSS2, PEBP1, PEG10, PET117, PEX14, PEX19, PEX3, PEX5L, PEX6, PFAS, PFDN1, PFDN4, PFDN5, PGAP3, PGGT1B, PGK1, PGRMC1, PHAX, PHB2, PHTF2, PIGC, PIGG, PIGT, PIH1D1,
PIH1D2, PILRB, PINX1, PIP4K2B, PIP5K1A, PKIG, PKN2, PLAA, PLCXD1, PLEKHM3, PLK4, PLSCR3, PMAIP1, PMM2, PMPCA, PMS2P5, PMVK, PNP, PNPO, PNPT1, PNRC1, PNRC2, POLD1, POLD3, POLE,
POLH, POLR1C, POLR1F, POLR2C, POLR2J4, POLR2L, POLR2M, POLR3C, POLR3D, POP5, POR, PPID, PPIE, PPIH, PPM1E, PPP1R12B, PPP1R15B, PPP1R35, PPP1R3C, PPP1R7, PPP1R8, PPP2CB, PPP6C, PPRC1, PRCC,
PRORSD1P, PRP4K, PRPF18, PRPF3, PRPF31, PRPF38B, PRPF4, PRPF6, PRPSAP1, PRRC2C, PRXL2B, PSAT1, PSMA4, PSMA6, PSMB7, PSMC1, PSMC6, PSMD12, PSMD13, PSMD4, PSMD5, PSMD6, PSMD9, PSME3, PSMG3-AS1,
PTAR1, PTCD2, PTGES2, PTPN1, PTPN23, PTPN4, PTPN6, PTPRN2, PTRH2, PTRHD1, PUF60, PUM3, PWP1, PWWP2A, QARS, QTRT1, R3HCC1, RAB30, RAB3C, RAB3GAP1, RAB40C, RABEP1, RABGEF1, RABGGTB, RAD1,
RAD23A, RAD51C, RAD54B, RAD9B, RAF1, RANBP6, RARS1, RARS2, RBBP6, RBBP9, RBM14, RBM14-RBM4, RBM18, RBM19, RBM26-AS1, RBM34, RBM4, RBM45, RBM48, RBSN, RCC1, RCC1L, RCOR1, RDH14, REL,
RELT, REPIN1, RFC2, RFC3, RFC5, RFK, RFXANK, RGS2, RHBDD1, RHOT2, RIDA, RIF1, RIOK1, RLF, RMND1, RNASEK, RND1, RND3, RNF10, RNF113A, RNF123, RNF141, RNF149, RNF216, RNF216P1,
RNF26, RNF41, RNFT2, RNPC3, RPAP1, RPAP2, RPGR, RPL10A, RPL13, RPL14, RPL18A, RPL26L1, RPL28, RPL3, RPL30, RPL32, RPL34, RPL36AL, RPL37, RPL39, RPL41, RPL5, RPL9, RPP30, RPS10,
RPS10-NUDT3, RPS11, RPS15, RPS15A, RPS16, RPS20, RPS21, RPS27, RPS28, RPS3A, RPS6, RPS6KB2, RPS7, RPS8, RPSA, RRAGA, RRN3, RRP15, RSAD1, RSPH3, RSRC2, RTN3, RTN4IP1, RUNDC1, RWDD3,
SAAL1, SAC3D1, SACK1D, SAR1B, SARS2, SAT1, SBDSP1, SBNO2, SCAMP3, SCAND3, SCARNA2, SCD, SCFD1, SCNM1, SCO1, SCRN1, SDCBP, SDF2, SDHAF2, SDHC, SDHD, SDSL, SEC14L1, SEC14L5, SEC22B,
SEC23IP, SECISBP2L, SELENOT, SEM1, SEPTIN2, SEPTIN7P2, SETD4, SF3A3, SF3B1, SF3B3, SF3B5, SFPQ, SGF29, SGO1, SHARPIN, SIRT4, SIVA1, SKA3, SKIC3, SKIC8, SLC25A16, SLC25A19, SLC25A3, SLC30A6, SLC35A3,
SLC35E3, SLC35F5, SLC35G1, SLC36A1, SLC38A10, SLC38A12, SLC39A11, SLC45A4, SLC6A6, SLF1, SLFN5, SLIRP, SMAD4, SMARCD2, SMC5, SMC6, SMG5, SMG8, SMIM26, SMNDC1, SMOX, SMPD3, SMU1, SNAI1, SNHG11,
SNHG20, SNHG3, SNHG7, SNHG8, SNORD60, SNRPB2, SNRPD1, SNRPF, SNX11, SOAT1, SOX13, SPATS2, SPCS2, SPG7, SPHK2, SPICE1, SRFBP1, SRP14, SRP19, SRRM2, SRSF1, SRSF2, SRSF6, SSBP1, SSNA1,
ST20, ST6GAL2, STAG1, STAG3L4, STARD3, STK11IP, STOM, STRADA, STUB1, STX18-AS1, STXBP3, STXBP5L, STYXL1, SUGP1, SUMF1, SUMF2, SUPT5H, SURF6, SVOP, SYAP1, SYCE2, SYNM, SYNRG, SYP, SYS1-DBNDD2,
TAF11, TAF13, TAF2, TAF8, TAPBPL, TARS1, TATDN1, TATDN3, TBC1D12, TBC1D13, TBC1D14, TBC1D15, TBC1D19, TBCD, TBCE, TCF25, TCHP, TCTN1, TCTN2, TEP1, TERF1, TERF2, TGS1, THADA, THAP1,
THAP5, THAP7-AS1, THBS1, THOC1, THOC2, THSD1P1, THUMPD3, TIMM10, TIMM17A, TIMM8B, TIMMDC1, TIPARP, TJAP1, TLE3, TM2D3, TM9SF1, TMED10, TMEM101, TMEM106B, TMEM126A, TMEM14A, TMEM167B, TMEM18, TMEM198, TMEM208,
TMEM214, TMEM222, TMEM39A, TMEM79, TMOD3, TMX1, TMX2, TMX2-CTNND1, TNFSF9, TNPO1, TNS4, TOMM20, TOMM22, TOMM7, TOMM70, TOR1A, TOR1AIP2, TPGS1, TPH2, TPK1, TPP1, TPRKB, TPST1, TPT1, TRAF5,
TRAFD1, TRAP1, TRAPPC2L, TRAPPC6B, TRAPPC8, TRIAP1, TRIM7, TRIP4, TRMT1, TRMT10C, TRMT44, TRMT6, TRMT61B, TRNT1, TRPM7, TRUB2, TSEN15, TSEN2, TSLIG3B, TSLIG3C, TSNAX, TSNAX-DISC1, TSPYL2, TSR2, TTC1,
TTC14, TTC21A, TTC23L, TTC31, TTC4, TTC8, TTC9B, TTF1, TTI1, TTPAL, TUBA4A, TUBGCP3, TUBGCP5, TUT1, TVP23B, TXLNA, TXLNG, TYSND1, TYW2, UBA52, UBAP1, UBASH3B, UBE2A, UBE2B, UBE2D1,
UBE2T, UBE2V2, UBE3B, UBL5, UBLCP1, UCHL1, UEVLD, UFL1, UGGT1, UHRF1, UHRF2, ULBP3, ULK1, UMPS, UNC50, UNG, USE1, USP21, USP4, UTP11, UTP14A, UTP20, UTP23, UTP6, VAC14,
VAMP4, VASP, VBP1, VCPKMT, VIP, VIRMA, VMA12, VMP1, VPS25, VPS29, VPS33B, VPS50, VPS72, VSIG10, VSIG10L, VSTM2A, VTA1, VTI1A, VTRNA1-1, VTRNA1-2, VTRNA1-3, VTRNA2-1, VWA8, WARS1, WARS2,
WASHC2C, WASHC4, WASHC5, WASL, WDFY1, WDPCP, WDR31, WDR33, WDR35, WDR4, WDR45, WDR53, WDR54, WDR73, WDR82, XAB2, XPC, XPR1, XRCC2, XRCC5, XRN1, XRRA1, XTBD1, XYLB, YAE1,
YARS1, YIPF2, YJU2, YKT6, YME1L1, YTHDC1, YTHDC2, ZBTB11, ZBTB43, ZBTB6, ZC2HC1A, ZC3H10, ZC3H6, ZC3H7B, ZC3H8, ZC3HAV1L, ZCCHC4, ZCCHC9, ZFAND1, ZKSCAN1, ZKSCAN4, ZMAT2, ZMAT4, ZMPSTE24, ZNF112,
ZNF148, ZNF205, ZNF226, ZNF23, ZNF252P, ZNF254, ZNF26, ZNF264, ZNF268, ZNF276, ZNF282, ZNF286A, ZNF287, ZNF30, ZNF300, ZNF317, ZNF326, ZNF335, ZNF34, ZNF343, ZNF346, ZNF35, ZNF350, ZNF408, ZNF45,
ZNF461, ZNF484, ZNF500, ZNF530, ZNF546, ZNF551, ZNF562, ZNF566, ZNF573, ZNF576, ZNF621, ZNF669, ZNF670, ZNF670-ZNF695, ZNF691, ZNF692, ZNF707, ZNF766, ZNF767P, ZNF770, ZNF778, ZNF780A, ZNF780B, ZNF784, ZNF79,
ZNF8, ZNF800, ZNF830, ZNF843, ZNHIT3, ZSCAN2, ZSCAN21, ZSCAN32, ZSCAN9, ZZZ3

Experiment (factor, cell type, genome): REST A549 HG19
